Organism: Caenorhabditis elegans
Source: WormEnrichr library Phenotypes WormBase 2018
Set type: genes associated with a phenotype

Genes (13):
unc-13, dpy-11, eya-1, cnb-1, tax-6, trhr-1, sqt-1, uba-1, daf-2, rib-2, sma-2, pat-2, trh-1

Gene set: body size variant WBPhenotype:0000231
